Organism: Homo sapiens
Source: Harmonizome dataset HPO Gene-Disease Associations
Set type: phenotype
Association: gene-phenotype associations by mapping disease genes to disease phenotypes
Measurement: association by data aggregation

Genes (34):
VAMP1, CYP2U1, NIPA1, HSPD1, SPG11, DDHD1, CYP7B1, PNPLA6, SLC33A1, RTN2, REEP1, ALS2, WASHC5, SPG7, PDHX, MTRFR, ZFYVE26, PLP1, GAN, L1CAM, TTR, KDM5C, ABCD1, SPAST, SPG21,
STXBP1, SLC16A2, ATL1, B3GALT6, PAX3, CCT5, SPART, SLC2A1, DDHD2

Gene set: paraplegia
Link: http://compbio.charite.de/hpoweb/showterm?id=HP:0010550
